GO term: positive regulation of L-proline catabolic process
Species: Candida albicans SC5314
Database: Gene Ontology annotations
Description: Any process that activates or increases the frequency, rate or extent of L-proline catabolic process.
Identifier: GO:2001158
Synonyms: positive regulation of proline breakdown to glutamate; positive regulation of proline degradation to glutamate
Parent terms: is a positive regulation of catabolic process; is a positive regulation of amino acid metabolic process; is a positive regulation of small molecule metabolic process; is a regulation of L-proline catabolic process
Regulates: positively regulates L-proline catabolic process
Aspect: biological process
Evidence codes: IMP mutant phenotype

Genes annotated directly (1):
- PUT3 (Put3p): acts upstream of or within, IMP PMID:29242833
